# SMARCA4 (SWI/SNF related BAF chromatin remodeling complex subunit ATPase 4)

Organism: Homo sapiens
Source: TFLink, small-scale evidence

Targets (12):
- CCND1 (cyclin D1): chromatin immunoprecipitation assay, inferred by curator [GTRD, ORegAnno, PAZAR, ReMap, TRRUST]; PMID 29126285, 26578589, 18971253, 27924024, 18239461, 29087512
- CAD (carbamoyl-phosphate synthetase 2, aspartate transcarbamylase, and dihydroorotase): chromatin immunoprecipitation assay, inferred by curator [GTRD, ReMap, TRRUST]; PMID 29126285, 29087512, 14559996, 27924024
- CDKN1A (cyclin dependent kinase inhibitor 1A): chromatin immunoprecipitation assay, inferred by curator [GTRD, ORegAnno, PAZAR, TRRUST]; PMID 26578589, 18971253, 27924024, 14729964, 29087512
- FZR1 (fizzy and cell division cycle 20 related 1): chromatin immunoprecipitation assay, inferred by curator [GTRD, ORegAnno, PAZAR, ReMap, TRRUST]; PMID 29126285, 26578589, 18971253, 27924024, 29087512, 20418909
- FOS (Fos proto-oncogene, AP-1 transcription factor subunit): chromatin immunoprecipitation assay, inferred by curator [GTRD, ORegAnno, PAZAR, ReMap, TRRUST]; PMID 29126285, 26578589, 18971253, 27924024, 29087512, 10082538
- CALD1 (caldesmon 1): chromatin immunoprecipitation assay, inferred by curator [GTRD, ORegAnno, PAZAR, ReMap, TRRUST]; PMID 29126285, 26578589, 14559996, 18971253, 27924024, 29087512
- CD44 (CD44 molecule (IN blood group)): chromatin immunoprecipitation assay, inferred by curator [GTRD, ORegAnno, PAZAR, ReMap, TRRUST]; PMID 29126285, 26578589, 14604992, 18971253, 27924024, 29087512
- CDKN2A (cyclin dependent kinase inhibitor 2A): chromatin immunoprecipitation assay, inferred by curator [GTRD, ORegAnno, PAZAR, TRRUST]; PMID 26578589, 14604992, 18971253, 27924024, 29087512
- DFFB (DNA fragmentation factor subunit beta): chromatin immunoprecipitation assay, inferred by curator [GTRD, ReMap, TRRUST]; PMID 29126285, 29087512, 14559996, 27924024
- CDH1 (cadherin 1): chromatin immunoprecipitation assay, inferred by curator [GTRD, ORegAnno, PAZAR, TRRUST]; PMID 26578589, 18971253, 27924024, 29087512, 20418909
- MECOM (MDS1 and EVI1 complex locus): chromatin immunoprecipitation assay, inferred by curator [GTRD, ORegAnno, PAZAR, TRRUST]; PMID 26578589, 14555651, 18971253, 27924024, 29087512
- ABCG2 (ATP binding cassette subfamily G member 2 (JR blood group)): chromatin immunoprecipitation assay, inferred by curator [GTRD, ORegAnno, PAZAR, TRRUST]; PMID 18234970, 26578589, 18971253, 27924024, 29087512
